microRNA set: Zfp729a
Species: Mus musculus
Database: miEAA, miRTarBase mature

microRNAs (5):
mmu-miR-297a-5p, mmu-miR-297b-5p, mmu-miR-297c-5p, mmu-miR-339-5p, mmu-miR-511-3p
